Set: Glucose 6-phosphate
Species: Homo sapiens
Database: Harmonizome dataset HMDB Metabolites of Enzymes
Link: http://www.hmdb.ca/metabolites/HMDB01401
Set type: metabolite
Association: protein-metabolite associations by manual literature curation
Measurement: association by literature curation

Genes (20):
GPI, GCK, G6PC1, PYGM, HKDC1, G6PC2, SLC37A4, HK2, ISYNA1, HK1, G6PC3, PYGL, GCKR, H6PD, PGM2, HK3, G6PD, PYGB, PGM1, ADPGK
